childhood hepatocellular carcinoma
Rattus norvegicus, Rat Genome Database disease ontology annotations

A hepatocellular carcinoma that occurs in children and is characterized by a distinct etiological predisposition, biological behavior, and lower frequency of cirrhosis as compared to adult hepatocellular carcinoma.

Identifier: DOID:0070322
Synonyms: pediatric hepatocellular carcinoma
Parent terms: is a hepatocellular carcinoma
Evidence codes: ISO sequence orthology

Genes annotated directly (1):
- Met (MET proto-oncogene, receptor tyrosine kinase): ISO from ClinVar
